hematopoietic stem cell proliferation
Bos taurus, Gene Ontology annotations

The expansion of a hematopoietic stem cell population by cell division. A hematopoietic stem cell is a stem cell from which all cells of the lymphoid and myeloid lineages develop.

Identifier: GO:0071425
Synonyms: hemopoietic stem cell proliferation
Parent terms: is a stem cell proliferation; part of hemopoiesis
Aspect: biological process
Evidence codes: IEA electronic annotation; ISS sequence or structural similarity

Genes annotated directly (6):
- ARIH2 (ariadne RBR E3 ubiquitin protein ligase 2): involved in, IEA
- CD34 (CD34 molecule): involved in, IEA
- ETV6 (ETS variant transcription factor 6): involved in, ISS
- WNT2B (Wnt family member 2B): involved in, IEA
- WNT5A (Wnt family member 5A): involved in, ISS; IEA
- YTHDF2 (YTH N6-methyladenosine RNA binding protein F2): involved in, ISS; IEA
